microRNA set: CUGUUCU
Species: Gallus gallus
Database: miEAA, miRBase Seed family mature

microRNAs (1):
- gga-miR-7450-5p
